# PMC4972535-mmc4.xlsx-commonly Regulated Genes-Gene Up -Regulated

Organism: Homo sapiens
Source: Enrichr library Rummagene signatures
Set type: gene sets mined from supplementary tables of open-access papers
Resource: https://rummagene.com/

Labelled up (49):
ATF5, ATP1B3, CAP2, CCPG1, CHDH, DGCR6, DGCR6L, DYRK1A, DYRK1B, FANCM, FAXC, FBXL3, FBXO45, FLT4, FOXD4, FOXD4L1, FOXD4L3, FOXD4L4, FOXD4L5, FOXD4L6, GNAI3, GPR108, GRIP1, HEXA, HSPA4L,
IQCC, KNOP1, LUC7L2, MAP7D3, NCEH1, NRIP3, NXPH3, PCMTD1, PGAM1, PGAM4, POLL, PPP1R15A, PXMP4, RPL7, SEPHS2, SNCB, TCF7L1, TM2D3, UHRF2, YAF2, YIPF4, ZNF267, ZNF836, ZNF841

Study: PMC4972535
